GO term: DNA replication checkpoint signaling
Species: Dictyostelium discoideum
Database: Gene Ontology annotations
Description: A signal transduction process that contributes to a DNA replication checkpoint, that prevents the initiation of nuclear division until DNA replication is complete, thereby ensuring that progeny inherit a full complement of the genome.
Identifier: GO:0000076
Synonyms: DNA replication checkpoint; signal transduction involved in DNA replication checkpoint
Parent terms: is a DNA integrity checkpoint signaling
Child terms with annotated genes: mitotic DNA replication checkpoint signaling (4)
Aspect: biological process
Evidence codes: IBA biological aspect of ancestor; IEA electronic annotation; ISS sequence or structural similarity

Genes annotated directly (8):
- DDB_G0291842 (WEE1 family protein kinase): involved in, IEA
- rad9 (component of 9-1-1 complex): acts upstream of or within, ISS | involved in, IBA
- DDB_G0291133 (WEE1 family protein kinase): involved in, IEA
- hus1 (checkpoint clamp complex protein): acts upstream of or within, ISS
- rad17 (hypothetical protein): acts upstream of or within, ISS
- rad1 (checkpoint clamp complex protein): acts upstream of or within, ISS
- DDB_G0287103 (timeless family protein): involved in, IBA
- DDB_G0284731 (hypothetical protein): involved in, IEA

Further genes annotated to more specific terms (2):
cut5, DDB_G0279177
